Transcription factor: ZNF583 (zinc finger protein 583)
Species: Homo sapiens
Database: ChEA3 tissue library, muscle
Content: genes co-expressed with the factor in samples of this tissue

Co-expressed genes (300):
ZNF829, SLC38A6, KRABD5, EFCAB11, ZNF766, USP8, ZFP82, ZNF765, ZNF426, DNAL1, RPL23AP82, TRNT1, SLC25A53, MACC1, NAPG, MAP3K13, PUS7L, TSPAN10, FRG1HP, CEP89, TYW5, ALG11, CCDC171, ZNF347, DNTTIP2,
ZNF225, NAALADL2, ZNF430, ZNF490, ZNF674, CCDC90B, MPLKIP, LRRC57, ZNF470, MTAP, ALPK1, LLPH, METTL6, ZNF667, WHAMMP3, KCNJ15, EIF4E, ZNF557, GTPBP10, TMEM68, C9orf85, ZNF675, AK9, ZNF200, KIN,
CA5B, ZNF626, FCRL2, SLC13A5, CCDC148, DISP2, RPGRIP1L, ZNF665, NME7, ZNF101, DFFB, CTB-134H23.3, TRAPPC2, FAM151B, ZNF585A, ZNF717, ZNF37A, MITD1, SIGLEC10, ZNF562, ZNF527, CTD-2026D20.3, ZNF891, STXBP4, ZNG1A,
HLA-L, EFHC1, PTPN2, DZANK1, AC110926.4, MRPS17P1, RNASEL, FAM221A, THUMPD1, ZNF780A, ZNF234, ZNF321P, CASP8, ALG14, ZNF506, SLC44A3-AS1, INIP, ACBD7, PDE12, ZNF773, SLC26A8, DLEU1, LILRA2, CFAP92, ZNF396,
KIF6, PPIP5K2, CEP57L1, OR7D2, SSTR2, ZNF788P, ZBTB8A, ZNF480, ZNF19, RP11-44F14.1, MTO1, SFT2D2, CCL28, NEGR1, MTCO1P25, KIAA2012, TEX9, GPALPP1, ZNF493, ZNF529, GYG2P1, ZNF230, CA5A, FRRS1L, SLC35E3,
DNAAF1, GOSR1, RP11-47I22.4, HSD17B2, CCDC144BP, SLC27A5, NOX5, ZNF585B, HELB, TBC1D32, FBXO27, ZNF382, TPTE2P2, MOSPD2, AFG2A, RP5-1000K24.2, ZNF26, TRPM3, ZNF736, GMEB1, RP11-307A17.2, CLN5, KCNMB3, KIR3DX1, AC005281.1,
POLN, DNAH7, CYP4F8, TCAF2, SLC28A2, TTC39B, FAM120C, AIPL1, LRRD1, PACRGL, OLA1P2, METTL8, CCDC144A, SPINK9, HYKK, EYS, NPFFR1, RILPL2, C8orf34, ODF2L, RP11-153M7.3, EFCAB3, LINC00680, POFUT3, SLC19A4P,
SPEF2, C2orf81, SLFN12L, TCTN1, WDR5B, VTI1A, USP33, CCDC30, CCDC122, CFAP74, GLIPR1L2, ZNF813, C12orf60, TMEM154, GOLGA6L22, SHC4, TDRD12, MYT1L, PDE6A, LRRC74B, TSLIG3C, ORC4, ZNF713, PPP5D1P, NEDD4,
RP11-515E23.1, SERTAD4BP, RP11-111M22.2, MTRFR, SCD5, TMEM212, ADH4, CRYBB2P1, SLC35A3, CTRC, C12orf76, ZBTB8B, GSG1, HTN3, ERCC4, AC008072.1, SPTLC3, PYHIN1, LINC02898, GRM7, HERC2P5, PGBD2, ZNF793, EFCAB6, RP11-226E21.4,
ZNF568, HERC2P8, DNAAF4, ZKSCAN3, NIBAN3, CDKL5, PAAF1, FAM227A, ZNF283, SLC35D4, ZFP14, UGT1A1, RP11-74M13.4, IFT38, SPATA6L, NKAP, METTL2B, AL023806.1, ASB3, CNOT2, MOBP, SPN, KLRD1, RP11-10O17.1, RP11-809N15.3,
FAM228B, KHDC1, EPPIN, IQCF3, FBXO22, PRDM7, ZNF519, GNRHR2, ZNF670-ZNF695, RP11-455G16.1, TFPI, ZNF284, TPH2, PLPP2, MCM9, CYB5R4, ZNF37BP, RP11-153I24.5, TMEM45A, OR4A14P, NWD1, LCLAT1, OLA1P3, RPAP2, ZNF383,
LYPD5, XKR9, RP11-15G8.1, WDR89, MMS22L, WDPCP, C4orf36, RAD51D, HTRA4, ARHGAP42P4, IYD, ZNF224, BBIP1, UNC80, GEMIN6, AC073065.3, UTS2B, RP1-76C18.1, TMEM232, RP11-749H20.3, ZNF570, NOS2P3, ZC3H12D, RRN3P1, ZNF549
